Gene list: ocular blood vessel
Species: Danio rerio
Database: FishEnrichr library Phenotype GeneRIF Predicted zscore
Set type: genes predicted for the term from their co-expression with genes already linked to it

Genes (91):
- ajuba (ajuba LIM protein)
- akt2 (AKT serine/threonine kinase 2)
- alcamb (activated leukocyte cell adhesion molecule b)
- angptl2b (angiopoietin like 2b)
- boc (BOC cell adhesion associated, oncogene regulated)
- cdh2 (cadherin 2, type 1, N-cadherin (neuronal))
- cdon (cell adhesion associated, oncogene regulated)
- cemip2 (cell migration inducing hyaluronidase 2)
- cers2b (ceramide synthase 2b)
- col4a5 (collagen type IV alpha 5 chain)
- col4a6 (collagen, type IV, alpha 6)
- creb3l2 (cAMP responsive element binding protein 3 like 2)
- cxcl12b (C-X-C motif chemokine ligand 12b)
- cyp2aa9 (cytochrome P450, family 2, subfamily AA, polypeptide 9)
- dag1 (dystroglycan 1)
- dld (deltaD)
- dusp6 (dual specificity phosphatase 6)
- efemp2a (EGF-like fibulin extracellular matrix protein 2a)
- epha4a (eph receptor A4a)
- ephb4a (eph receptor B4a)
- ephb4b (eph receptor B4b)
- fbn3 (fibrillin 3)
- fgfr1a (fibroblast growth factor receptor 1a)
- flncb (filamin C, gamma b (actin binding protein 280))
- fn1a (fibronectin 1a)
- fras1 (Fraser extracellular matrix complex subunit 1)
- frem1b (Fras1 related extracellular matrix 1b)
- frem3 (Fras1 related extracellular matrix 3)
- fzd2 (frizzled class receptor 2)
- fzd7a (frizzled class receptor 7a)
- gatm (glycine amidinotransferase (L-arginine:glycine amidinotransferase))
- gfpt1 (glutamine--fructose-6-phosphate transaminase 1)
- gli1 (GLI family zinc finger 1)
- gli2a (GLI family zinc finger 2a)
- gli2b (GLI family zinc finger 2b)
- greb1 (growth regulating estrogen receptor binding 1)
- heatr1 (HEAT repeat containing 1)
- hmcn2 (hemicentin 2)
- hoxb1a (homeobox B1a)
- hoxb4a (homeobox B4a)
- hoxc9a (homeobox C9a)
- hoxd4a (homeobox D4a)
- igf2bp1 (insulin like growth factor 2 mRNA binding protein 1)
- itgb1a (integrin subunit beta 1a)
- jam3b (junctional adhesion molecule 3b)
- kdm6ba (lysine demethylase 6Ba)
- krt8 (keratin 8)
- lama5 (laminin subunit alpha 5)
- lamb1a (laminin subunit beta 1a)
- lfng (LFNG O-fucosylpeptide 3-beta-N-acetylglucosaminyltransferase)
- mdka (midkine a)
- meis1b (Meis homeobox 1 b)
- meis3 (myeloid ecotropic viral integration site 3)
- meox1 (mesenchyme homeobox 1)
- mmp15b (matrix metallopeptidase 15b)
- mvp (major vault protein)
- myf5 (myogenic factor 5)
- myh10 (myosin, heavy chain 10, non-muscle)
- myh9a (myosin, heavy chain 9a, non-muscle)
- naca (nascent polypeptide associated complex subunit alpha)
- nkx2.7 (NK2 transcription factor related 7)
- notch3 (notch receptor 3)
- paics (phosphoribosylaminoimidazole carboxylase, phosphoribosylaminoimidazole succinocarboxamide synthetase)
- pard6gb (par-6 family cell polarity regulator gamma b)
- plod1a (procollagen-lysine, 2-oxoglutarate 5-dioxygenase 1a)
- ptch2 (patched 2)
- rock2a (rho-associated, coiled-coil containing protein kinase 2a)
- rpl3 (ribosomal protein L3)
- rpl5a (ribosomal protein L5a)
- sec31a (SEC31 homolog A, COPII coat complex component)
- serpinh1b (serpin peptidase inhibitor, clade H (heat shock protein 47), member 1b)
- smo (smoothened, frizzled class receptor)
- smyhc1 (slow myosin heavy chain 1)
- sox21a (SRY-box transcription factor 21a)
- spry4 (sprouty homolog 4 (Drosophila))
- stat6 (signal transducer and activator of transcription 6, interleukin-4 induced)
- sulf1 (sulfatase 1)
- tars1 (threonyl-tRNA synthetase 1)
- tfap2a (transcription factor AP-2 alpha)
- tfap2c (transcription factor AP-2 gamma (activating enhancer binding protein 2 gamma))
- top2b (DNA topoisomerase II beta)
- vangl2 (VANGL planar cell polarity protein 2)
- vclb (vinculin b)
- wls (Wnt ligand secretion mediator)
- wnt3a (wingless-type MMTV integration site family, member 3A)
- wnt5b (wingless-type MMTV integration site family, member 5b)
- yap1 (Yes1 associated transcriptional regulator)
- ybx1 (Y box binding protein 1)
- zbtb16a (zinc finger and BTB domain containing 16a)
- zeb1b (zinc finger E-box binding homeobox 1b)
- znf503 (zinc finger protein 503)
